Organism: Caenorhabditis elegans
Source: WormBase anatomy annotations

Genes expressed here (1):
- lin-29 (C2H2-type domain-containing protein;Zinc finger transcription factor lin-29): WBPaper00003403

Structure: proct
Male proctodeum, union of intestine and vas deferens, contains copulatory spicules
Identifier: WBbt:0004834
Parent terms: is a proctodeal cell
